Organism: Homo sapiens
Source: Harmonizome dataset HMDB Metabolites of Enzymes
Set type: metabolite
Association: protein-metabolite associations by manual literature curation
Measurement: association by literature curation

Genes (34):
CEL CPT1B APOA1 PNLIPRP2 LPL MOGAT2 PNLIP APOA4 LIPG MGLL CES1 P4HB DGAT2 APOA5 LIPE DGAT1 CD36 PNPLA4 LIPC APOC3 APOE PNLIPRP1 CETP LIPF MTTP
MOGAT1 MOGAT3 PNPLA3 LIPA APOB CPT2 SLC27A1 PLB1 CPT1A

Gene set: TG(24:0/22:1(13Z)/22:5(4Z,7Z,10Z,13Z,16Z))
Link: http://www.hmdb.ca/metabolites/HMDB47333
